TSEN2 (Homo sapiens): relations recorded in MSigDB transcription factor motif sets

TSEN2 has its expression controlled by GTF3A; MAX; MYC; NRF1.